microRNA: hsa-let-7g-5p (part 3 of 3)
Species: Homo sapiens
Database: DIANA-TarBase v9

Targets supported by HITS-CLIP, PAR-CLIP, continued:
NKX3-1 NKX3-2 NLGN1 NLGN2 NLK NLRC5 NLRP2 NMNAT1 NNT NOB1 NOL10 NOL11 NOL9 NOM1 NOP2 NOP56 NOP9 NOTCH1 NOTCH3 NPAS2 NPC1 NPDC1 NPEPL1 NPEPPS NPHP3
NPLOC4 NPNT NPTN NR1D1 NR1D2 NR1H2 NR2C2 NR2F1 NR2F2 NR3C1 NR4A1 NR4A2 NR5A2 NRARP NRBF2 NRBP1 NRBP2 NRG3 NRM NRP1 NRP2 NRTN NRXN3 NSD1 NSD2
NSD3 NSF NSFL1C NSMCE2 NSMCE3 NSUN3 NSUN4 NT5C2 NT5C3A NT5C3B NT5DC3 NTN1 NTNG2 NUAK1 NUBP1 NUCB1 NUCB2 NUDCD2 NUDCD3 NUDT16L1 NUDT21 NUDT3 NUMA1 NUP188 NUP205
NUP210 NUP35 NUP43 NUP50 NUP54 NUP58 NUP93 NUP98 NUPR1 NUSAP1 NUTF2 NXF1 NYNRIN OAS1 OAS2 ODR4 OGA OGDH OGFOD1 OGT OLA1 OLIG2 OPA1 OPA3 OPLAH
OPTN ORC1 ORC2 ORC3 ORC5 ORC6 ORMDL1 ORMDL2 OS9 OSBP OSBP2 OSBPL8 OSBPL9 OSER1 OSMR OSTM1 OTUB1 OTUD6B OTUD7B OTULIN OTX1 OVOL1 OXSR1 P2RX4 P2RX5
P2RY1 P2RY11 P3H1 P3H4 PA2G4 PAAF1 PABIR1 PABPC3 PABPN1 PACS1 PACSIN2 PAFAH1B1 PAIP2B PAK1 PAK2 PAK4 PALLD PALM2AKAP2 PALM3 PALS2 PAM PAN2 PAN3 PANK2 PAPOLG
PAQR3 PAQR4 PAQR7 PAQR8 PARP12 PARP14 PARP9 PARS2 PARVB PATZ1 PAXBP1 PBRM1 PBX3 PCBP2 PCBP3 PCDH1 PCDH18 PCDH7 PCDHA4 PCGF1 PCGF3 PCGF5 PCM1 PCMTD1 PCNP
PCNX1 PCNX2 PCSK7 PCYOX1 PCYT1A PCYT2 PDAP1 PDCD11 PDCD4 PDCD6IP PDE3B PDE4A PDE4B PDE5A PDHB PDHX PDIA4 PDIA6 PDK2 PDLIM1 PDPR PDRG1 PDS5B PDSS1 PDSS2
PDXDC1 PDXK PDZD8 PEA15 PEAK1 PEDS1 PELI1 PELO PELP1 PEPD PET100 PEX13 PEX19 PEX26 PEX5 PFAS PFKFB2 PFKM PGAM5 PGAP2 PGAP3 PGAP4 PGK1 PGLS PGM1
PGM2L1 PGP PHACTR4 PHAF1 PHC2 PHF1 PHF10 PHF12 PHF13 PHF14 PHF20 PHF20L1 PHF21A PHF8 PHKA1 PHKA2 PHKG2 PHLDA1 PHLDB2 PHLPP1 PHPT1 PHRF1 PHTF2 PHYKPL PI4K2A
PI4K2B PI4KA PI4KB PIAS2 PIAS4 PICK1 PIEZO1 PIEZO2 PIGA PIGM PIGN PIGS PIGT PIGW PIK3C2B PIK3C3 PIK3CA PIK3CB PIK3R1 PIK3R4 PIKFYVE PIN1 PINK1 PIP4K2A PIP4K2B
PIP4K2C PIP4P1 PIP5K1B PIP5K1C PITPNC1 PITPNM2 PITPNM3 PITRM1 PKD1 PKP4 PLA1A PLA2G4A PLAGL1 PLAGL2 PLAU PLAUR PLBD2 PLCB1 PLCG1 PLCH1 PLCXD1 PLD3 PLD6 PLEKHA1 PLEKHA2
PLEKHA6 PLEKHA8 PLEKHF2 PLEKHG6 PLEKHM1 PLEKHM2 PLEKHO1 PLIN3 PLOD1 PLOD2 PLOD3 PLPP5 PLPPR2 PLS1 PLSCR3 PLXNA1 PLXNA2 PLXNA3 PLXNB2 PNISR PNN PNO1 PNPLA6 POC1B-GALNT4 PODXL
POFUT3 POGK POGLUT3 POLA2 POLD1 POLD2 POLE2 POLH POLQ POLR1B POLR1E POLR2D POLR2E POLR3A POLR3G POLR3H POM121C POMGNT2 POMK POP5 POP7 POSTN POU3F2 PPAN-P2RY11 PPARA
PPARD PPARG PPARGC1B PPFIA1 PPIL2 PPIP5K1 PPM1A PPM1D PPM1G PPM1K PPP1CB PPP1R10 PPP1R11 PPP1R12A PPP1R12B PPP1R13L PPP1R15A PPP1R15B PPP1R18 PPP1R2 PPP1R21 PPP1R37 PPP1R7 PPP1R9B PPP2R1A
PPP2R2A PPP2R5C PPP2R5D PPP2R5E PPP3CA PPP4R1 PPP4R3B PPP5C PPP6C PPP6R1 PPP6R2 PPRC1 PPT1 PPT2 PPTC7 PPWD1 PRAG1 PRDM2 PRDM8 PRDX1 PRDX6 PREB PRELID3B PREPL PRG4
PRKAA1 PRKACB PRKAR1B PRKAR2A PRKAR2B PRKCI PRKCSH PRKDC PRMT1 PRMT2IP PRMT6 PRNP PROCR PROSER2 PRP4K PRPF31 PRPF39 PRPF40A PRPSAP1 PRPSAP2 PRR11 PRR12 PRR14L PRR36 PRR5-ARHGAP8
PRRC1 PRRC2C PRRG4 PRTG PRUNE1 PSAP PSAT1 PSD3 PSD4 PSEN1 PSENEN PSIP1 PSKH1 PSMA7 PSMB6 PSMB7 PSMC2 PSMC5 PSMD10 PSMD11 PSMD14 PSMD2 PSMD3 PSMD5 PSMD7
PSME3 PSME4 PSMG2 PSRC1 PTAR1 PTBP1 PTBP2 PTBP3 PTCH1 PTEN PTGES2 PTHLH PTK2 PTP4A2 PTPN1 PTPN11 PTPN14 PTPN21 PTPN3 PTPN4 PTPN9 PTPRB PTPRF PTPRJ PTPRM
PTPRU PTRHD1 PUM1 PUM2 PURB PUS1 PVR PWWP2A PXDN PXK PXN PYGO2 QKI QSOX1 R3HDM1 R3HDM2 R3HDM4 RAB10 RAB11B RAB11FIP2 RAB11FIP4 RAB12 RAB14 RAB1B RAB22A
RAB2B RAB36 RAB39A RAB3A RAB3B RAB3IP RAB40C RAB4A RAB5B RAB5IF RAB8B RABGAP1 RABGAP1L RABL3 RAD21 RAD23A RAD23B RAD54B RAD54L2 RAE1 RAF1 RAI1 RALBP1 RALGAPB RALGDS
RALGPS1 RALGPS2 RAMAC RAN RANBP10 RANBP3 RANBP6 RAP1GDS1 RAPGEF1 RAPGEF2 RAPGEF6 RARA RARG RASA2 RASAL2 RASD1 RASGRP1 RASSF2 RASSF3 RASSF7 RAVER1 RB1CC1 RBAK RBBP4 RBBP5
RBBP6 RBCK1 RBFOX2 RBIS RBL1 RBM10 RBM12 RBM14 RBM15B RBM22 RBM23 RBM24 RBM25 RBM3 RBM33 RBM4 RBM48 RBM4B RBM8A RBPJ RC3H1 RC3H2 RCAN3 RCC1 RCHY1
RCN2 RDX REC8 RECQL4 REEP3 REEP4 REEP5 RELCH RELN REPS1 RER1 RERE RESF1 RET RETREG2 RETREG3 REXO1 RFFL RFTN1 RFWD3 RFX5 RGL2 RGMA RGMB RGP1
RGS3 RHOA RHOBTB2 RHOC RHOG RHOT1 RHOT2 RHPN2 RIC1 RIC8A RICTOR RIF1 RILPL2 RIMKLA RIMS2 RIN3 RINT1 RIOX1 RIPK2 RLF RLIG1 RMDN3 RMP24 RMP64 RNASEH2A
RND1 RNF10 RNF103 RNF11 RNF111 RNF114 RNF121 RNF123 RNF13 RNF141 RNF149 RNF167 RNF19A RNF19B RNF213 RNF214 RNF216 RNF217 RNF220 RNF25 RNF26 RNF31 RNF34 RNF41 RNF44
RNF5 RNH1 RNPEP RNPEPL1 RO60 ROBO1 ROBO3 ROCK1 ROS1 RPA2 RPAP1 RPE RPF1 RPIA RPL22L1 RPL36 RPL4 RPL8 RPN1 RPP14 RPP25L RPS14 RPS19 RPS5 RPS6KA2
RPS6KA4 RPTOR RPUSD3 RREB1 RRM1 RRP36 RRP9 RSBN1 RSF1 RSL1D1 RSRP1 RTCA RTCB RTKN RTL10 RTL8B RTL8C RTN3 RTN4RL1 RTN4RL2 RTTN RUBCN RUFY2 RUSC1 RUSC2
RUSF1 RUVBL1 S100A16 S100A2 S100PBP S1PR3 SACK1B SACK1F SACK1H SACM1L SACS SAE1 SALL1 SALL3 SALL4 SAMD1 SAMD4B SAMD9 SAMTOR SAP130 SAP18 SAP30BP SAP30L SAR1A SARAF
SARS1 SART1 SBDS SBNO1 SBNO2 SC5D SCAF1 SCAF8 SCAI SCAMP2 SCAP SCARA3 SCMH1 SCN5A SCNM1 SCNN1A SCNN1G SCO1 SCRIB SCRN1 SCUBE3 SCYL1 SCYL2 SCYL3 SDAD1
SDC1 SDC2 SDC3 SDCBP SDE2 SEC13 SEC14L1 SEC16A SEC23B SEC24A SEC24B SEC24C SEC31A SEC61A1 SEC61A2 SEL1L SELENBP1 SELENOF SELENOK SELENON SEMA3C SEMA4G SEMA6A SEMA6B SEMA6C
SEMA6D SEMA7A SENP1 SENP2 SENP3 SEPTIN2 SERAC1 SERINC1 SERINC2 SERINC3 SERP1 SERPINE1 SERPING1 SERPINH1 SERTAD1 SESN1 SESN3 SESTD1 SETD1A SETD1B SETD2 SETD7 SETDB1 SF1 SF3A2
SF3A3 SF3B2 SF3B3 SF3B4 SFXN1 SGK3 SGMS1 SGMS2 SGO1 SGO2 SGPP1 SGSH SGSM3 SH2D4A SH3BGRL SH3BGRL2 SH3BP2 SH3BP4 SH3GLB1 SH3PXD2A SH3RF1 SH3RF3 SH3TC1 SHANK1 SHANK2
SHANK3 SHC1 SHCBP1 SHISA5 SHLD3 SHMT2 SHOC2 SHROOM3 SHTN1 SIAH1 SIAH2 SIK2 SIK3 SIM2 SIMC1 SIN3A SINHCAF SIPA1L1 SIPA1L3 SIRPA SIRT1 SIRT2 SIRT5 SIX4 SIX5
SKA1 SKIC2 SKIL SLAIN1 SLAIN2 SLBP SLC10A3 SLC11A2 SLC12A7 SLC15A4 SLC16A10 SLC16A11 SLC16A13 SLC16A4 SLC16A6 SLC16A7 SLC19A1 SLC1A1 SLC20A1 SLC22A23 SLC25A1 SLC25A22 SLC25A23 SLC25A25 SLC25A3
SLC25A32 SLC25A38 SLC25A39 SLC25A40 SLC25A44 SLC25A46 SLC25A5 SLC25A6 SLC26A6 SLC27A3 SLC27A4 SLC29A2 SLC29A4 SLC2A1 SLC2A12 SLC30A1 SLC30A6 SLC33A1 SLC35B2 SLC35C1 SLC35E1 SLC35E2B SLC35F2 SLC35F6 SLC35H1
SLC38A1 SLC38A12 SLC38A7 SLC39A10 SLC39A6 SLC39A9 SLC41A1 SLC41A2 SLC43A2 SLC43A3 SLC44A2 SLC45A1 SLC45A4 SLC46A1 SLC4A1AP SLC4A2 SLC50A1 SLC52A2 SLC52A3 SLC5A6 SLC61A1 SLC66A1 SLC66A2 SLC68A1 SLC6A17
SLC6A6 SLC6A8 SLC6A9 SLC7A1 SLC7A2 SLC7A6 SLC9A1 SLC9A6 SLCO2A1 SLCO4A1 SLCO5A1 SLF1 SLX1B SMAD2 SMAD3 SMAD4 SMAD5 SMAD6 SMAGP SMAP2 SMARCA4 SMARCA5 SMARCAD1 SMARCE1 SMC3
SMC4 SMCO4 SMG1 SMG5 SMG6 SMG7 SMIM10L1 SMIM13 SMIM14 SMIM8 SMNDC1 SMURF2 SMYD5 SNAI1 SNAI2 SNAPC1 SNAPC4 SNAPC5 SNF8 SNIP1 SNN SNRNP200 SNRNP48 SNRPC SNRPD1
SNRPD2 SNTB2 SNU13 SNW1 SNX12 SNX15 SNX18 SNX19 SNX2 SNX24 SNX25 SNX27 SNX3 SNX30 SNX4 SNX5 SOCS1 SOCS3 SOCS5 SOCS6 SORBS2 SOS1 SOWAHC SOX12 SOX13
SOX5 SOX9 SP100 SP2 SP3 SP4 SPAG5 SPAG7 SPAG9 SPATA13 SPATA2 SPATA20 SPATA6 SPCS3 SPDEF SPECC1 SPEG SPG11 SPG21 SPHK2 SPIN1 SPINDOC SPINT2 SPNS1 SPON2
SPOPL SPPL2A SPPL3 SPRED1 SPRING1 SPRY4 SPRYD3 SPTAN1 SPTBN1 SPTBN2 SPTLC1 SPTLC2 SPTSSB SQLE SRC SRCAP SREBF2 SREK1 SRF SRGAP2 SRI SRM SRPK1 SRPK2 SRPRA
SRPRB SRPX2 SRRD SRRM1 SRRT SRSF1 SRSF10 SRSF11 SRSF2 SRSF9 SS18 SS18L1 SSBP2 SSBP4 SSH2 SSR2 SSU72 ST14 ST3GAL1 ST3GAL2 ST3GAL6 ST7 STAM2 STARD13 STARD3
STARD3NL STARD4 STARD7 STAT3 STAT6 STAU1 STBD1 STC2 STEAP4 STIM1 STIMATE STIP1 STK11IP STK16 STK25 STK3 STK35 STK4 STK40 STMN1 STRBP STRN STRN4 STT3A STT3B
STX3 STX5 STX6 STXBP4 STYXL1 SUCLG1 SUCLG2 SUCO SUDS3 SUGP2 SUGT1 SULF2 SUMF2 SUMO1 SUN2 SUOX SUPT16H SUPT20H SUPT4H1 SUPT5H SUPT7L SUSD2 SUV39H2 SYF2 SYMPK
SYNCRIP SYNE2 SYNGAP1 SYNJ2 SYNJ2BP SYNPO SYS1 SYT1 SYT3 SYT7 SZT2 TAB3 TACC1 TACC2 TAF1 TAF10 TAF2 TAF5L TAF6 TAF8 TAF9B TAGLN TANC2 TAOK1 TAOK2
TARS2 TASOR TBC1D13 TBC1D14 TBC1D16 TBC1D20 TBC1D22B TBC1D23 TBC1D24 TBC1D25 TBC1D2B TBC1D4 TBC1D9 TBC1D9B TBCCD1 TBCD TBCEL TBCK TBL1XR1 TBL2 TBR1 TCEAL8 TCERG1 TCF20 TCF7L2
TCFL5 TCOF1 TCP1 TDP1 TDRD7 TEAD1 TEAD2 TEAD3 TEAD4 TECPR2 TENM2 TENM4 TENT2 TEP1 TEPSIN TES TESK1 TET1 TET2 TEX10 TEX2 TFAP2A TFCP2 TFDP1 TFDP2
TFE3 TFG TFIP11 TFPI TFRC TGFBR3 TGFBRAP1 TGOLN2 THAP11 THBS3 THEM6 THG1L THOC2 THOC5 THRA THRAP3 THSD1 TIAL1 TIAM1 TIGD5 TIMELESS TIMM10B TIMM17A TIMM23 TIMM50
TIMP1 TIPARP TIPRL TJAP1 TK1 TKT TLCD1 TLCD3A TLE4 TLK1 TLK2 TLL1 TLN1 TLN2 TM7SF2 TM9SF1 TM9SF3 TMBIM1 TMCC1 TMCO6 TMED10 TMED4 TMED7 TMED7-TICAM2 TMED8
TMEFF1 TMEM101 TMEM102 TMEM106A TMEM106B TMEM11 TMEM131 TMEM131L TMEM132A TMEM143 TMEM147 TMEM151A TMEM151B TMEM154 TMEM168 TMEM170A TMEM181 TMEM184A TMEM184B TMEM192 TMEM203 TMEM214 TMEM234 TMEM245 TMEM248
TMEM25 TMEM267 TMEM35B TMEM38A TMEM39A TMEM41A TMEM41B TMEM59 TMEM60 TMEM63A TMEM63B TMEM68 TMEM97 TMF1 TMOD3 TMPO TMPPE TMSB10 TMT1B TMTC3 TMX1 TNFAIP1 TNFAIP3 TNFRSF10A TNFRSF10B
TNFRSF1B TNFRSF21 TNIK TNK1 TNKS2 TNPO2 TNRC18 TNRC6B TNRC6C TNS3 TNXB TOB2 TOGARAM1 TOM1L1 TOMM6 TOP1 TOP2A TOP2B TOPBP1 TOPORS TOR1AIP1 TOR1AIP2 TOX2 TOX4 TP53I3
TP53INP1 TPBG TPCN1 TPD52L2 TPM3 TPP1 TPPP TPR TRA2B TRABD TRAF4 TRAF7 TRAFD1 TRAK1 TRAK2 TRAM1 TRAM2 TRAPPC10 TRAPPC9 TRIM11 TRIM24 TRIM25 TRIM26 TRIM27 TRIM28
TRIM32 TRIM36 TRIM41 TRIM44 TRIM47 TRIM62 TRIM71 TRIO TRIP10 TRIP12 TRPM7 TRPS1 TRUB2 TSC1 TSC2 TSC22D2 TSEN34 TSG101 TSKU TSLIG2 TSN TSPAN14 TSPAN17 TSPAN18 TSPAN5
TSPYL1 TSPYL2 TSPYL4 TSPYL5 TST TTBK2 TTC17 TTC3 TTC39C TTC8 TTF2 TTLL12 TTLL4 TTN TTPAL TTYH3 TUB TUBA8 TUBB TUBB4A TUBG1 TUBGCP4 TULP4 TUT4 TWNK
TXN2 TXNDC12 TXNDC5 TXNRD1 U2AF2 UBA1 UBA52 UBA6 UBAP1 UBAP2 UBAP2L UBE2C UBE2D2 UBE2D3 UBE2E1 UBE2G1 UBE2G2 UBE2H UBE2K UBE2M UBE2Q1 UBE2R2 UBE2Z UBE3A UBE3B
UBE4A UBE4B UBFD1 UBN1 UBQLN2 UBQLN4 UBR1 UBR2 UBR3 UBR7 UBXN2B UBXN4 UBXN7 UBXN8 UFD1 UFL1 UGCG UHMK1 UNC119 UNC119B UNC13B UNC45A UNC5B UNK UPF1
UPF2 UQCRC1 UQCRC2 URB2 URM1 USB1 USF2 USF3 USO1 USP1 USP10 USP11 USP12 USP13 USP19 USP2 USP21 USP22 USP25 USP30 USP31 USP33 USP37 USP38 USP4
USP42 USP46 USP47 USP54 USP7 USP9X UTP11 UTP18 UTRN UVSSA VAC14 VAMP2 VANGL2 VAPA VAPB VARS1 VARS2 VASH2 VAT1 VAV2 VCP VDAC2 VDAC3 VEGFA VEPH1
VIPAS39 VIRMA VKORC1L1 VMA12 VMP1 VPS11 VPS13B VPS13C VPS13D VPS18 VPS25 VPS26A VPS28 VPS29 VPS33A VPS35 VPS36 VPS39 VPS4A VPS53 VPS54 VPS8 VTA1 VWA1 WAC
WARS2 WASF2 WASHC3 WASHC4 WASHC5 WBP11 WBP2 WBP4 WDFY1 WDFY2 WDFY3 WDR1 WDR20 WDR24 WDR31 WDR33 WDR35 WDR36 WDR43 WDR47 WDR48 WDR59 WDR73 WDR74 WDR76
WDR77 WDR81 WEE1 WFS1 WIPF1 WIPF2 WIPI1 WIPI2 WNK2 WNT5A WNT9A WSB1 WWC3 WWP1 XAB2 XBP1 XIAP XK XPO1 XPO4 XPO5 XPO6 XPO7 XPOT XRCC5
YAF2 YAP1 YBX2 YBX3 YEATS2 YIF1A YIPF3 YIPF5 YIPF6 YJU2 YLPM1 YTHDF1 YTHDF2 YTHDF3 YWHAE YWHAG YWHAZ YY1 ZBED1 ZBED4 ZBED8L ZBTB10 ZBTB14 ZBTB2 ZBTB20
ZBTB21 ZBTB22 ZBTB24 ZBTB25 ZBTB26 ZBTB33 ZBTB34 ZBTB39 ZBTB4 ZBTB43 ZBTB44 ZBTB5 ZBTB6 ZBTB7A ZBTB7B ZC3H12A ZC3H12C ZC3H13 ZC3H18 ZC3H3 ZC3H4 ZC3H7B ZC3H8 ZCCHC14 ZCCHC2
ZCCHC8 ZCCHC9 ZDHHC18 ZDHHC21 ZDHHC23 ZDHHC3 ZDHHC4 ZDHHC5 ZDHHC9 ZEB2 ZER1 ZFAND5 ZFAT ZFC3H1 ZFHX2 ZFHX3 ZFHX4 ZFP36L1 ZFP36L2 ZFP64 ZFP91 ZFR ZFX ZFYVE21 ZFYVE26
ZFYVE27 ZFYVE9 ZHX2 ZHX3 ZIC2 ZIC5 ZKSCAN1 ZKSCAN5 ZKSCAN8 ZMIZ1 ZMPSTE24 ZMYM2 ZMYM3 ZMYM4 ZMYND11 ZMYND8 ZNF100 ZNF106 ZNF12 ZNF121 ZNF134 ZNF143 ZNF146 ZNF148 ZNF160
ZNF195 ZNF2 ZNF200 ZNF202 ZNF205 ZNF207 ZNF211 ZNF219 ZNF225 ZNF24 ZNF257 ZNF263 ZNF267 ZNF268 ZNF274 ZNF275 ZNF280B ZNF281 ZNF287 ZNF316 ZNF317 ZNF322 ZNF324 ZNF331 ZNF33A
ZNF341 ZNF343 ZNF354B ZNF362 ZNF384 ZNF385A ZNF410 ZNF416 ZNF43 ZNF433 ZNF445 ZNF451 ZNF462 ZNF469 ZNF480 ZNF484 ZNF496 ZNF503 ZNF506 ZNF507 ZNF512 ZNF512B ZNF516 ZNF518B ZNF532
ZNF543 ZNF550 ZNF557 ZNF579 ZNF585B ZNF592 ZNF598 ZNF609 ZNF618 ZNF623 ZNF646 ZNF655 ZNF687 ZNF700 ZNF704 ZNF708 ZNF710 ZNF711 ZNF721 ZNF724 ZNF738 ZNF76 ZNF766 ZNF768 ZNF770
ZNF776 ZNF780A ZNF787 ZNF792 ZNF805 ZNF808 ZNF827 ZNF85 ZNF865 ZNFX1 ZNRF1 ZNRF2 ZSCAN20 ZSCAN25 ZSCAN32 ZSCAN9 ZSWIM3 ZSWIM6 ZSWIM8 ZYG11B ZYX ZZZ3

Targets supported by HITS-CLIP, PAR-CLIP, TRAP, qCLASH (1):
MYC

Targets supported by HITS-CLIP, PAR-CLIP, qCLASH (558):
SCD, PNPO, TLE5, AAK1, PAICS, PRRC2A, TYRO3, ATP6V0D1, MT-ATP8, USP5, ATR, RTN4IP1, RCC2, MAP3K7, ATP6V1G1, WDR6, CCND1, ATP1A1, ABCC3, SLC44A1, AKIRIN1, PLK2, EIF2AK4, IRS1, ZBED6,
MBD2, HOXA1, RBM27, ZNF763, CSNK1D, ZNRF3, TJP1, HM13, LPGAT1, RPL14, ACE, ZCCHC10, MAZ, LSM8, ATXN2L, CCNA2, MINDY2, FASN, C2CD3, HIRA, POMT2, REV3L, EFNB1, LIMD2, NDUFS1,
TGM2, THAP12, CPPED1, NDFIP2, SMCHD1, MED24, CAPRIN1, PIP5K1A, MT-CO3, AGO3, SLF2, TOMM20, E2F4, SMARCC2, SNX13, SLK, VIM, NFE2L1, PSMB2, UBR4, ARHGAP28, SERBP1, DCP2, EPRS1, RBPMS,
KAT5, DUSP1, MAP4K3, USPL1, TMEM209, MAP7, GPC4, ENSG00000250644, NIBAN2, CLTC, EIF4EBP2, POLL, SF3B1, KMT2B, TXLNA, FN1, CCNT1, NOP10, PBX2, RNF20, IGF2BP3, NHERF1, SDHC, WDR26, TRAPPC1,
SACK1D, PANK3, IREB2, PFKFB3, PDS5A, ETF1, CDK12, GNAS, CHD4, GNS, SLC7A5, DYSF, ZNF622, TET3, TMEM115, WDR11, SPINT1, TRIB1, TOMM70, GRHL2, FOSL1, TRIOBP, TICRR, LRRK1, SMPD4,
PATL1, MT-ND2, POLR2L, ABCF1, GNAI3, NAGA, AMD1, HIC1, MT-CYB, IRGQ, NUCKS1, JUNB, XPR1, EGFR, GINS2, KMT2D, HSP90AA1, TMEM167A, ARHGEF11, CPSF4, GARS1, PCNX3, PUS7L, IPO8, STX12,
MTCH2, DUSP11, RBMS2, MYOF, DIAPH1, CHIC1, FBXW11, ENTPD7, PPP4R3A, PABPC1, RPS6KB1, CDC42BPG, PGAM1, TMEM120A, CDK8, KLF6, KDM5C, EEF1AKMT4, GLO1, PIAS1, SLC38A2, PRAF2, CCDC25, USP32, FOSL2,
RSBN1L, ATP6V1F, CRNKL1, ZFAND3, BDP1, SCAMP3, ZNF264, MTMR14, INSIG1, SF3A1, KMT2C, NRDC, ARF4, AIFM1, HNRNPA1, KRT18, MSI2, RMND5A, YARS1, CDC123, EEF2, PROSER1, FSTL1, FBRSL1, TM7SF3,
RBM26, SRP68, POU2F1, ARID3A, HEATR3, NOC3L, LSM11, KAT6A, KIAA0930, LRP8, EDN1, PIGU, CBX4, UTP6, PMPCA, CDK16, ABCC10, DPH3, MT-ND3, PHF3, H2BC7, MYO5B, CLCN7, AXL, MRFAP1,
WASL, ATP2A3, MTCL1, GSK3A, ANKRD33B, RPN2, WDR46, PSMD8, NUP155, BLTP2, LGR4, FEM1B, FITM2, SLC25A24, COIL, PARD3, ELOA, PHF19, FLNC, CRYBG3, ARIH1, CDK6, KDM6A, MLXIP, OXA1L,
RIOK3, RABEP1, MFHAS1, CHD1, GATAD1, FLNA, TM9SF2, FBXO28, NRDE2, TXLNG, AGO2, ABI1, AKR1B1, PM20D2, DPF2, SIK1, SECISBP2L, NRAS, CERS6, ARPP19, SRP72, USP3, SP1, HIF1AN, PPP2R1B,
JUND, TNFSF9, TM9SF4, GAN, KDELR1, SEMA4F, HMGXB3, PLEC, YIF1B, MAN1A2, ANO1, TMEM161A, LMTK2, ONECUT2, INTS4, ANKRD28, KDM2A, SHKBP1, BBC3, UCK2, TXNIP, LRBA, KDM5B, PLCD3, SNX6,
MAPKAPK5, NF1, ESRP1, DR1, PPP3CC, PLXND1, TNKS, PAPOLA, GPI, INTS2, ATPAF1, SLC16A3, PPP1CC, ANKFY1, KHSRP, FUCA1, FNIP1, DNPEP, BMP5, VMA21, DCAF10, LPCAT3, CHPF, H2AZ2, ARRDC3,
MT-ND1, RBBP7, LRRC59, SDHA, CCNG1, NBEAL2, RPS6KB2, IRS2, ACVR1B, ARID2, DLAT, DERL1, COL4A1, MT-ND4, RCOR1, RHOBTB3, ATF6B, MARCKSL1, ARL8A, EIF2S2, DHCR24, TRIM33, METTL14, ALG3, THBS1,
USP14, KPNA5, RALGAPA2, IGF2R, MAN2A1, RAB6A, EDEM3, CCNJ, MT-ND4L, FOXRED2, ARL2BP, ZNF548, FAM120A, SNX1, RAB8A, RPL31, BAG6, SEMA4C, MRPS9, RPLP0, WDR62, UTY, CYP2R1, PKN2, MMD,
POLE, HSPA8, THAP2, SECISBP2, ZNF107, ZBTB37, GPATCH8, SLC75A1, NEDD8, NARS1, PRKAB2, SBF2, MARS1, KLF10, TMC6, XRN1, DIP2B, KIFBP, PGS1, NUP214, BRAF, EIF5B, COPG1, TENT4A, SLC25A13,
SPRED2, SSH1, CPEB2, ZCCHC3, AJUBA, MCU, EGR1, ONECUT3, RPRD2, NIPSNAP1, IPO7, ARL4D, EHD1, LRCH1, VEZF1, DST, PAF1, PPME1, COMMD2, DYNC1H1, KPNA4, AQR, PPP4C, NCBP1, MTCL2,
DSG2, FBXO45, NCAPD2, ABT1, RARS1, MT-ND5, MAP3K1, QSER1, TNFSF10, TMEM33, FOXK1, TRIP13, IRAK1, COPS3, ITPRID2, CEBPD, ADCY3, PICALM, CTSA, FAM91A1, NUP160, DTL, RYBP, LIN7C, OSBPL11,
UBN2, CMTM6, GSPT1, DHX8, CPOX, REPIN1, NFS1, SERINC5, MTDH, BZW1, ZZEF1, TBX3, RPS2, PRDM4, VPS26B, AKAP12, SPIRE1, ARHGEF40, MTAP, TUBB4B, EML4, MRPS2, SRGAP1, SYPL1, TMEM178B,
TNPO1, ACER2, PON2, EIF3A, LRP1, PLEKHA3, CLDN1, DCBLD2, NHLRC2, PRMT5, BAZ2A, CCT2, DDIT4, CCDC71L, IDE, GALNT12, HDAC1, FHIP2A, EMC4, SMCR8, LDB1, CLIC4, EXT1, RSKR, SLC12A2,
SMAD7, QARS1, SLC35F5, SLC4A7, ORAI3, TMED5, EREG, USP34, TRRAP, ICE1, MICAL2, MYCBP2, SMAP1, ANKRD52, VEZT, COL27A1, WNK1, LOC128125822, TRIM23, APEH, NUP153, SND1, CCNF, MT-CO2, DUSP3,
SCAF4, H2BC8, SETX, NEO1, PABPC4, ICMT, PDLIM5, GIT2, DLG5, LRRC57, KCTD5, COTL1, GFPT1, TGFBR1, SLMAP, NUFIP2, AVL9, ADNP, MOB1A, MEX3A, COLGALT1, TCTN3, HSPH1, MAP1S, CDCA8,
SKP2, EXOC6B, POLR2G, SFSWAP, BRWD3, PGAP6, NFAT5, COPB2

Targets supported by HITS-CLIP, qCLASH (187):
VPS4B, ENSG00000268400, FAM120B, UBAC2, TRMT112, LMCD1, BCL11B, SENP7, LMLN, KIAA1549, ZRANB1, EXOC4, TIA1, FIP1L1, PAPPA, DPP3, RFC5, DDX19A, CYP20A1, PRSS22, MMP16, GMPPB, IGFBP3, NBEAL1, UVRAG,
ARID4A, PYGL, RPL11, MAP9, RBM39, CNEP1R1, SLC35D2, UQCRB, LSM3, FTL, MYBL1, ENSG00000257921, POU6F2, PRRX1, RAD50, ERH, GOLGA2, NTRK3, NUP107, ENSG00000259529, FBXO21, TPT1, CARM1, TSPAN15, EIF3J,
ARRDC1, ITGB3, AHSA1, DDI2, UFM1, TSLIG3A, LPCAT1, UCHL5, RAD51C, C2CD5, RAB35, ENSG00000258674, EFR3A, RASA1, COPE, GPR39, DHX36, LIPH, NEDD4L, RFK, TTLL11, CACHD1, MTHFD1, CCDC117, CARMIL1,
LARGE2, GRAMD2B, YKT6, PLK3, BOD1L1, ELF3, SRSF4, PCCA, NOS1AP, ATAD5, JKAMP, ZNHIT6, SEPTIN10, MINK1, UBASH3B, AGL, PPAT, PRODH, KCTD10, XPC, GALNT4, SEC14L2, DDX52, ROCK2, SAMD10,
ENSG00000285238, ALG9, TNFRSF1A, PTPRG, AGO4, GAPDH, DLST, RNF115, AKIRIN2, TMEM120B, RPS3, USP15, MAP4K5, DCAF6, IFT172, SMURF1, DDOST, PLEKHA7, TRMT13, EIF3CL, IGF2BP2, RBM38, PTPN12, MYPOP, MIGA1,
MRPL38, HNF1B, CDK13, COA7, RPS6, DAPK1, SLC35B1, LRGUK, RAB3GAP2, NSUN2, GNPTAB, DUSP6, PAPSS1, ATG4D, TTC27, GSAP, ECM1, TGFBR2, HSPA1B, MAPK1, RRP7A, ZNF74, WDR45B, CDS1, MTARC1,
CNNM4, TAF4, SGPP2, RPS24, SLC10A7, WDR55, CYBB, RNFT1, SMIM10L3, PRTFDC1, ABCD4, TAF3, NOMO3, DVL3, ENSG00000285839, LRP11, ANKRD26, ERGIC3, PHIP, DNAJA2, ROR1, GABARAPL1, FKBP9, EIF4EBP1, HNRNPUL2-BSCL2,
KIF13A, TBKBP1, PDGFB, LYPLA1, ATP6V0E1, AREG, GOSR1, MORC4, TRPM2, FAM133B, P2RX5-TAX1BP3, TIMM17B

Targets supported by PAR-CLIP (1190):
NDUFS4, NDEL1, AL157392.5, IMPDH2, MTRFR, SCARB1, NUDT8, RNASEK-C17orf49, PHLDA2, ACP2, DENND2A, ABRAXAS1, SP140L, PIK3CD, C1GALT1, SDF2L1, ZNF852, SLC22A3, PPIA, HES1, ADAMTS18, AAGAB, GFER, ZNF678, TOR2A,
DDX23, TMEM17, ZNF394, SCAMP4, LBH, BTN2A1, MID1, TEX264, TBC1D2, VRTN, KCND1, ZNF717, ZNF189, MFAP3, FASTKD3, MAGEA6, FOSB, RPL32, LINGO1, BASP1, PTPN6, SH3D19, CMPK1, SLC9A5, AOC1,
ERAP1, FOXL2, RAB11FIP5, HBD, MPV17, TULP3, HOXA7, PSPC1, HSBP1, ATXN7-1, SDF4, SPG7, C2orf42, PNKD, NTPCR, PLSCR1, BLOC1S3, BET1, ZSWIM1, ARHGEF5, PTK7, ORMDL3, ZNHIT2, TP53I11, TRIM13,
BRD7, STAG2, GRWD1, MSMP, LIN28B, RHOD, GSTO1, SLAMF6, ARF5, TPD52, JMJD6, OSGIN2, GUK1, TMBIM6, CLSPN, CEP85, PPP3R1, ZNF830, CUTA, ZNF449, UBTD2, MISP, KLK4, MARCHF3, KRTDAP,
RB1, TMEM123, ZBTB48, MSANTD3, CHPF2, TERF2, CDH3, PPP1CA, CLDN15, FOXE1, TIGAR, GLRX5, CRHR2, FIGN, CDC42BPB, ZNF431, OXCT1, ZNF624, EVPL, NPRL3, FASTK, MRPL43, RSU1, PTPN22, OTUD4,
CUX1, UXT, METTL13, LRATD1, BLOC1S1, EYA4, ITGB1, LTBP2, HARS2, RNF40, C1orf174, CRCP, ACTMAP, BMI1, TCIRG1, IRAK4, MRPS7, RPRD1B, CCT3, PTPRS, TMPRSS2, PHF2, NECTIN1, LCN2, DEDD2,
ABITRAM, RTEL1, RNASEL, TRMT6, CDCA7, EGLN3, SMARCA1, TNFSF12, MIS12, SMOX, HOXC8, POLR3E, TAF13, MAGEA12, FDXR, TPGS2, PRSS53, BCCIP, CTHRC1, CDKAL1, FRK, LEFTY1, PGRMC2, WDR4, PXMP2,
RNF38, ZNF761, MAGEC1, VKORC1, DIPK1A, RPA1, AZIN1, NCSTN, MYO1F, PIERCE1, GMEB2, ZNF428, ZFP62, KTI12, NEK2, DPF1, EIF2AK2, SERPINB8, ELK1, ADPGK, TENT5A, PIGO, CTSC, FAM167A, GSTM4,
MED15, SDR42E1, METTL26, FLYWCH1, GULP1, ARSA, SYTL3, FSIP2, BLACAT1, PINX1, MAGEA3, PHF23, SDF2, AP1S3, MYBPH, NFATC1, MRRF, COPS7B, APTX, DNAJC8, LIX1L, RHOF, GALNS, GAB3, PCDHB2,
ZNF714, ZNF430, TMEM125, PARD6G, GTF3C5, ZNF778, NOPCHAP1, TG, PNPLA2, CHAF1A, DIS3L2, FBXO6, SIGMAR1, KMT2E, MOB1B, UCKL1, SLAMF1, CD38, BORCS7, STX11, SMC5, GPR3, TPM2, METTL16, ZNF518A,
IL17RB, FLI1, ZMYM6, SNX31, RNF169, NABP2, LSM1, NAA20, RAB3D, EMC3, RPL27A, BET1L, CRABP2, AEBP2, ZNF850, RAB27A, MRPL37, PLCL2, C11orf68, PIK3R2, MCCC2, RNF139, KLF13, LRRC8C, JMJD8,
MON1A, SREBF1, GINS3, SLC25A21, CLDND1, HYCC1, HS3ST1, KCTD19, DCAF5, VCF1, NEK1, SRP14, CEP162, LIMD1, KATNIP, MRPL10, RTN4, SLC35B3, CYSTM1, ZNF699, ARMC6, HDGF, COA3, ADORA2A, C21orf91,
HTRA4, C1orf216, SLC25A12, SNRK, DDX47, GINS4, MLF2, BRI3, ZNF22, ARHGEF3, TMEM201, ZNF586, ARMC5, ENTPD1, TRIM39-RPP21, TMEM9B, ABHD8, DZIP1L, CLIC1, IL1A, ZNF224, C1QTNF6, SLC35E3, HOMER2, SH2D3A,
PPL, BTN3A2, MECP2, BLOC1S2, MACROD1, INPP5K, TINF2, SEC31B, VCL, RPL18, HOXC6, HAUS5, LAT2, ZNF395, MRPL18, PIP4P2, STAT1, NAA60, ZNF513, AKT1S1, MAGEB2, TEX261, CDK2AP2, WRAP73, FAAH,
RTL8A, DENND2C, CNTRL, ITGA4, ESPN, SASS6, NSMF, BLOC1S6, ENDOV, B3GNT3, FUCA2, THAP6, MDFI, IL15RA, EMC7, PIM2, METAP1D, ADAM8, HEMK2, EPCAM, TCF7, STRIP2, BMPR1A, ZNF197, OXR1,
TTK, TRAPPC6B, POP1, RHBDF2, KCNG1, ZNF585A, RUNX1, XTBD1, IL10, TOMM40L, RAB7A, CCDC43, TMEM222, ADCK2, UPK3B, HLA-DRA, SAP25, RNF4, RAD9A, LDHB, RASSF8, TXNL4B, SRSF5, IFT43, TXNL4A,
ITGA3, IL2RG, TAF12, ZNF138, CCR7, IQCE, CYTH1, SYK, TMUB1, YWHAQ, ATP13A3, AREL1, OSBPL5, INTS11, CDC50B, RPS4X, RELA, ATP5MC2, NUAK2, LSM2, CMTM7, SERPINA11, BLCAP, NAA40, PSMA4,
RMI2, MAP3K14, APOLD1, UBL4A, NMU, SSR3, PGGT1B, PRAME, TAF1B, NDUFAF6, CLNK, AFF1, VDR, TOMM34, RND3, PARP11, RUMY1, ERRFI1, KCNC4, RPL35, CDC42EP1, PRKAR1A, RNF126, TMEM86A, ZNF573,
PHLDB3, CEP63, NAA11, DVL2, PRKD2, GARRE1, GNL3L, PUDP, MST1R, EVA1B, OSBPL7, HRK, SLC16A5, UBE2D4, GON4L, TACR3, CFAP107, PYCR1, TGFBI, SLC9A3, ASCC1, HS1BP3, TEKT5, SEC22C, MAPK3,
SCRT1, BCL11A, PIGL, CLTB, MMS19, CXCL1, ERVMER34-1, ZNF561, ZNF672, MAK16, MAPK12, INCENP, CYTH2, CHTF18, ELMO2, S1PR2, NOP14, ZFR2, DSTYK, NKIRAS2, ANO2, CAV2, RGS10, ZNF397, BNIP2,
CD226, TGS1, PIK3R6, GABPB2, ANKRD46, C3orf38, KLF14, ADA, KPNA2, SPIRE2, TRIM35, AICDA, HOXA9, CLK3, PRRX2, CLN8, CHM, CAPN10, SH3GLB2, TSSC4, PPP1R3E, EEF1G, COL4A4, RND2, CASTOR1,
RFLNB, DERL2, WDR12, DDX11, STMP1, PAFAH1B2, CLDN16, GJB4, SNAPC2, TECR, ABCA7, ALG11, DNTTIP2, ST6GALNAC6, ADPRH, SP6, HBE1, RPL35A, TBXA2R, BACH1, SLC29A3, SEMG2, SLC71A1, ASAH2, FAM53C,
DLX4, SMPDL3A, RBM17, GFI1, CHAC2, COL11A2, PTCD1, MEP1B, GSTP1, GRAMD2A, SMAD9, PIWIL1, DDX27, ACAT2, HMG20B, GPR174, SFN, POLR3F, CSNK2A2, ZNF773, LHFPL5, SPMAP1, C1RL, HINT1, FAS,
ZNF529, PCNX4, ECSIT, SARM1, TMPRSS3, KCTD1, DAB2, SBF1, APLN, TRIM14, WDR37, TTI2, PLK1, SAMD5, EPS8L2, CACYBP, SORD, L2HGDH, KLC1, OXSM, HS3ST3B1, HOXB3, TCP11L1, GNB3, ATP5PB,
POLDIP3, KLHDC4, PNRC1, EIF5AL1, ZNF33B, ENSA, URGCP, KLK2, MCAM, KLHL23, MAGEA10, ARHGEF2, SPSB3, TMEM134, FOLR2, WHRN, SLC27A1, DMKN, TMEM138, ETFRF1, FOXA3, RPL28, BRK1, WARS1, ACTA2,
ANKS6, MCC, PITPNM1, POLD3, EDNRB, ZNF695, REM2, CCDC116, ATP1B1, PRR14, ZNF319, HBS1L, ALG2, FIRRM, TNFRSF18, SH2D4B, KRI1, CD320, CYB561A3, ATG16L1, ZBTB40, UPP1, AMMECR1, ARMC1, PCBP1,
NLE1, TPRN, MYBBP1A, DPCD, CKB, EID1, HS3ST6, CYC1, ZNF783, RNFT2, FBXO22, WDCP, AHR, PSME3IP1, THSD4, TAF6L, ZC3HC1, RAB11A, CXCL5, IPO4, CBFB, MIB1, CHMP5, MTNAP1, ATOSA,
MPZL1, HSPBAP1, SLC43A1, SPIN3, DUS3L, BSCL2, ATAD2, SIGLEC1, USP6, ZNF821, LSM5, KRT6B, ZNF425, ATF3, ATRAID, RNF6, PCSK9, GALE, BAK1, IFNLR1, NEU3, GLIS2, DDB2, CHAC1, FAM222A,
SP140, FOXF1, PRKCZ, PRCP, TTC31, DLL4, GATM, RHBDD2, GCC1, CLPP, RIPOR1, DCUN1D3, ENSG00000255730, ZNF800, MINDY4, IL33R, ALDH1A3, IRF4, GLMP, IAH1, JMJD1C, SMG9, SGPL1, GPR15, IGLL5,
ACP3, HERPUD1, HDAC2, MACC1, CCN1, PITX2, RAP1GAP2, ENY2, CREB3, HASPIN, CUL9, EGF, PXT1, IDH3A, PARPBP, POLE4, TCF7L1, KSR1, NXN, SSR1, KLF16, ZSCAN12, USP18, CLASRP, KCNJ14,
PLCB3, IGBP1, C6orf89, TRDMT1, F5, SNX33, ATP8B3, ANXA4, LIMS3, UQCR10, RAB2A, TAB1, PIGC, CREB1, WDR41, NUDCD1, MRPL53, PDP2, CDC7, TSEN54, ZNF217, GJB2, OSR2, OR5B21, TNFAIP2,
NFKBIA, PISD, CUEDC1, TDG, TSLIG3C, TUSC2, CD74, TRIM29, RUNX3, LRP3, SHISAL1, CBX8, POLR2A, DNASE2, RPL23A, CCNG2, RBM15, PARP10, DPP7, RPS25, PIK3C2A, ZNF621, RAB15, DKC1, SYVN1,
BTNL9, ARPC4, VRK3, S100P, DNAH1, LPAR3, TOP3B, SLC25A29, ZNF587B, B3GALT6, POFUT1, PLEKHG5, CCDC174, YTHDC1, KCNC1, TTC22, CTNNA1, SLC13A4, DUT, NR1H3, ADGRF4, TAF15, MCM8, NUCLEOLIN, HSPA5,
TIMP2, NDUFA12, SLC2A4RG, ZNF296, ALX1, NAGLU, TLR6, MIER1, ZNF473, MYO1G, ISL2, RBMXL3, BCAT2, DGUOK, CDCA5, ATP5F1C, XRCC3, CD80, S100A11, PCBP4, BNC2, HES2, CCDC88C, DIPK2A, FAH,
MRPL19, CYTH4, EVI2B, ZNF614, PLEKHH3, MICOS10, ABHD4, GPAA1, ZNF28, PCMTD2, RCE1, KLHL28, MPP2, STAMBP, RAC2, NAXE, PPARGC1A, SH2B1, FOXRED1, HNRNPU, RMDN1, WDR82, LMNB2, MRPS30, NME4,
ZBTB17, PKN3, TMEM38B, POLI, PLP2, ARL2, LTA, PRSS8, FTSJ3, ARSK, ZNF44, LMAN2, ZNF117, N4BP1, KREMEN1, NIPAL1, ZNF559, TAB2, CHMP6, EPB41L4B, CALCOCO2, LRRC40, ARHGEF26, SLC6A3, TMCO1,
WBP1L, MOB3C, TAGAP, AQP3, FBXL3, DSC3, ANAPC5, C1orf52, DCAF13, ARHGAP33, PNPLA8, TCF3, SLC44A4, FCGRT, LRRFIP1, GABRQ, SRSF6, PTAFR, URI1, PRDX4, BCL3, TNFRSF10D, CNTF, C5orf46, LITAF,
TMEM161B, NIT1, HPRT1, IQCC, PLCXD2, CCDC14, TMEM94, IRX5, SEMA3F, RPL38, SLC1A5, PDIK1L, OSGIN1, MZT2A, TTC4, STK11, PLEKHJ1, NSDHL, CDH24, NELFA, TRIM4, ZNF79, CLEC2D, NAPRT, TTC7A,
HSCB, CNIH4, LOC102724428, SPCS2, MOCS2, CALHM2, COMMD10, PSMG4, PRXL2B, EIF2B5, FCRL1, CHRND, OAS3, OAZ1, ZNF862, CLCN2, ETV6, EGR2, FAM162A, COQ7, TMEM223, MRPS12, HSD17B1, NPR1, TMEM8B,
LRRC52, MRNIP, CD79B, LNX2, HMGCR, TULP2, TAF1C, RBM18, ZNF91, EID2, TSPO, ST6GALNAC4, POU2F2, CBY1, HOXA10, MTRNR2L8, DHDDS, SFPQ, PJA2, IFI16, NRSN2, TOMM5, SYNGR3, SAC3D1, INO80B,
CREBZF, CRACR2B, FYTTD1, RRM2, HELZ2, RPS9, SLC37A2, ZNF347, AKR1E2, TMEM64, INTS12, XPNPEP1, HPS4, SERPINB2, DUSP28, DYNC2I2, SZRD1, LIN9, VSIG10, SHLD2, MMP24, LSM6, GRIN2C, ERCC2, TSPAN4,
FBXO34, RPS4Y1, METTL9, POR, MSN, KIFC1, SPMIP1, VPS51, USP39, THADA, GRID1, P2RY6, LYSMD2, FEM1A, CHAMP1, FXR1, TMEM14A, FAM241A, AIPL1, NOS3, ZNF215, TMEM230, CNOT3, SMTN, PDP1,
JUP, S1PR4, CRAT, SIGLEC14, LRATD2, INAVA, GNG2, FGF19, EXOC7, STING1, RPL22, GDF15, TMEM74, DBF4B, NKX2-1, TMEM86B, NDUFB8, SIX2, XYLB, CDC37, SORBS3, CASP8AP2, LYN, HGF, FPGT-TNNI3K,
NOL12, FHL3, GPR108, METTL25B, TIFA, MTHFD1L, ZNF551, SERPINB10, PEX6, MLX, EBP, VPS52, ISOC2, KIAA0040, TUBB6, TAF9, MYT1, CLDN12, KHDRBS1, SLC60A2, PIK3R5, ADGRF1, TMC4, LTC4S, PIDD1,
PODXL2, RTN4R, LGALS1, PWP2, CKAP4, SYT15, HGS, GRID2IP, CHPT1, ENSG00000173366, RNGTT, UBE2S, TSC22D4, IFIT3, CLN6, DCBLD1, NAP1L3, COX7C, KCNQ1, MCRIP2, ENSG00000282988, RGS14, PRKCH, PSMF1, TAPBP,
GLI1, RBBP8, NKD1, HDAC5, NUDT9, WNT5B, ZNF691, ATP5MC3, SLC37A4, SLC16A1, TRAF3, MTRNR2L1, KLF8, SNAP23, NDUFV3, EBNA1BP2, LDLRAP1, GCNT1, DONSON, MGST3, TRPV1, H2AZ1, PALM2, ACP6, ALPI,
OCIAD1, PHB1, CDC42EP3, NDOR1, PKMYT1, CDR2L, UQCRQ, ADGRE1, ADAP1, DERL3, MTHFS, SETMAR, WTAP, FKRP, FBXL6, UBC, TSPAN3, NUDT4, ICOSLG, MAP3K20, DYRK3, RNF122, ENSG00000258881, PRCC, ZNF318,
RPS21, RABIF, ISG15, TBC1D8, PYURF, RELT, PARD6B, CAST, SHFL, TP73, LEPROTL1, FPGS, FAM120AOS, RPL37A, TRNP1

Targets supported by PAR-CLIP, qCLASH (27):
BDNF COP1 CYP26B1 FAM199X FSCN1 GRHPR HEBP1 HERC4 HNF4A KRT19 LSM12 MDH1 MYLIP NOC2L PRPS1 RBMS3 RHEB RPLP1 SEL1L3 SET SLC25A33 STK39 TATDN2 TSC22D1 TSLIG3B
TUBA1B URGCP-MRPS24

Targets supported by qCLASH (61):
ACTR6 ADAMTS16 ADAMTS3 ADAP2 ALDH3A2 ASCL2 ATP5F1E CBX3 CCNC CKS2 CXorf38 DECR1 DGCR6L DYNC2LI1 ELOB ENSG00000261147 EPDR1 FTH1 GPX2 HMGB2 HNRNPAB ISY1-RAB43 LIN7A LYZ MED10
MGAM2 MGME1 MLXIPL MT2A NECTIN3 OR6C4 PEBP1 PITPNB POF1B PPIB PPP1R14B PRPF38A PSMC1 QRFPR RAB13 RGPD5 RGPD6 RPL29 RPL41 RPL5 RPP30 RPS28 RRM2B RSPO3 SEC22B
SLC19A2 STEEP1 TMSB4X TRNAU1AP TUBA4B TVP23B TWF1 UBE2N WDR64 WNK4 WNT7B
